Cell type: myelocyte, bone marrow
Species: Homo sapiens
Database: Human Reference Atlas ASCT+B tables
Located in: Bone marrow
Organ: bone marrow

Gene markers (6):
CAMP, CEACAM8, LCN2, LTF, MS4A3, STOM

Protein markers (7):
- CD11b-
- CD13+
- CD15+
- CD24-
- CD43+
- CD49d+
- CD66b+
